Relations of Homo sapiens CEP170 in curated interaction databases, through Pathway Commons

CEP170 interacts with ACIN1 (IntAct) [PMID 35709258]; ACTR2 (IntAct/BioGRID) [PMID 26638075]; AGFG1 (IntAct/BioGRID) [PMID 26638075]; AGO2 (BioGRID) [PMID 24778252]; AKAP9 (IntAct/DIP/BioGRID) [PMID 26186194, 26297806, 28514442, 35709258]; ANGPT4 (BioGRID) [PMID 33961781]; ANLN (BioGRID) [PMID 31586073]; APBA1 (BioGRID) [PMID 33961781]; ARHGEF2 (IntAct/BioGRID) [PMID 26638075, 29089450]; ARL6IP4 (IntAct) [PMID 35709258]; ARRB2 (IntAct/BioGRID) [PMID 26638075]; ASB7 (IntAct/BioGRID) [PMID 26186194, 28514442]; ASCC3 (IntAct/BioGRID) [PMID 26638075]; ASF1B (BioGRID) [PMID 35831314]; ATG16L1 (BioGRID) [PMID 30196744]; AURKB (BioGRID) [PMID 23443559, 31586073]; B2M (IntAct) [PMID 28169297]; BAG2 (IntAct/BioGRID) [PMID 33961781, 35709258]; BAP1 (BioGRID) [PMID 35446349]; BCAR1 (BioGRID) [PMID 33001583]; BCLAF1 (IntAct) [PMID 35709258]; BEGAIN (IntAct/BioGRID) [PMID 26186194, 28514442]; BMI1 (IntAct) [PMID 34316702]; BORCS6 (BioGRID) [PMID 33961781]; BRCA1 (BioGRID) [PMID 34591612].
CEP170 interacts with BRD2 (BioGRID) [PMID 36736316]; BRD4 (BioGRID) [PMID 31239290]; BRD7 (BioGRID) [PMID 30940648]; BSCL2 (IntAct) [PMID 35709258]; BTF3 (BioGRID) [PMID 33644029]; BTRC (BioGRID) [PMID 36199071]; C9orf78 (BioGRID) [PMID 35241646]; CAMK2D (IntAct/BioGRID) [PMID 26638075]; CAMK4 (IntAct/BioGRID) [PMID 32707033]; CAMSAP1 (IntAct/BioGRID) [PMID 26638075]; CAPZB (BioGRID) [PMID 35271311]; CBL (IntAct/BioGRID) [PMID 26638075]; CBY1 (IntAct/BioGRID) [PMID 27173435]; CC2D1A (IntAct/BioGRID) [PMID 26638075]; CCAR2 (IntAct/BioGRID) [PMID 26186194, 27173435, 28514442, 33961781]; CCDC120 (IntAct/BioGRID) [PMID 28422092, 28514442, 33961781]; CCDC13 (IntAct) [PMID 24816561]; CCDC136 (BioGRID) [PMID 33961781]; CCDC138 (IntAct/BioGRID) [PMID 26638075]; CCDC6 (BioGRID) [PMID 26186194]; CCDC61 (IntAct) [PMID 31789463]; CCDC68 (IntAct/BioGRID) [PMID 26186194, 28422092, 28514442, 33961781]; CCDC77 (IntAct/BioGRID) [PMID 26638075]; CCDC8 (BioGRID) [PMID 24711643]; CCHCR1 (DIP) [PMID 26297806].
CEP170 interacts with CCNB1 (IntAct/BioGRID) [PMID 26638075]; CCNF (BioGRID) [PMID 36114006]; CDC40 (IntAct) [PMID 35709258]; CDC5L (IntAct) [PMID 35709258]; CDK11A (BioGRID) [PMID 36736316]; CDK11B (BioGRID) [PMID 36736316]; CDK5RAP2 (IntAct/DIP) [PMID 26297806, 35709258]; CENPJ (IntAct/BioGRID) [PMID 26638075]; CEP104 (IntAct/BioGRID) [PMID 26638075]; CEP120 (IntAct/BioGRID) [PMID 26638075]; CEP128 (IntAct/BioGRID) [PMID 26638075]; CEP131 (IntAct/BioGRID) [PMID 26638075]; CEP135 (IntAct/BioGRID) [PMID 26638075, 35709258]; CEP152 (DIP) [PMID 26297806]; CEP162 (IntAct/BioGRID) [PMID 26638075]; CEP170B (IntAct/BioGRID) [PMID 26186194, 26638075, 28514442]; CEP170P1 (IntAct/BioGRID) [PMID 20360068, 26186194, 26496610, 28514442, 33961781, 35709258]; CEP19 (BioGRID) [PMID 28625565]; CEP192 (IntAct) [PMID 35709258]; CEP250 (IntAct/BioGRID) [PMID 26186194, 28514442]; CEP290 (IntAct/BioGRID) [PMID 26638075]; CEP43 (IntAct/BioGRID) [PMID 26496610]; CEP44 (IntAct/BioGRID) [PMID 26638075]; CEP57 (BioGRID) [PMID 23443559]; CEP63 (IntAct/DIP) [PMID 26297806, 35709258].
CEP170 interacts with CEP72 (DIP) [PMID 26297806]; CEP89 (IntAct/BioGRID) [PMID 26638075]; CETN3 (IntAct) [PMID 35709258]; CFTR (IntAct/BioGRID) [PMID 17110338, 36012204]; CHMP4B (BioGRID) [PMID 31586073]; CHTOP (IntAct) [PMID 35709258]; CIT (BioGRID) [PMID 31586073]; CKAP2 (IntAct/BioGRID) [PMID 26638075]; CLASP2 (DIP) [PMID 20386726]; CLEC16A (BioGRID) [PMID 36538041]; CLIP4 (IntAct) [PMID 35709258]; CLK2 (IntAct) [PMID 35709258]; CLUAP1 (BioGRID) [PMID 29615496]; CNOT3 (IntAct) [PMID 35709258]; CNTRL (IntAct/BioGRID) [PMID 26638075]; COP1 (IntAct) [PMID 35709258]; CORO1B (IntAct/BioGRID) [PMID 26186194, 28514442]; COX20 (IntAct/BioGRID) [PMID 30021884]; CPN1 (IntAct/BioGRID) [PMID 28514442, 33961781]; CPSF6 (IntAct) [PMID 35709258]; CRKL (IntAct/BioGRID) [PMID 26638075]; CSNK1A1 (IntAct/BioGRID) [PMID 26638075]; CSNK2A1 (IntAct/BioGRID) [PMID 27173435, 32707033, 35271311, 36736316]; CSNK2A2 (IntAct/BioGRID) [PMID 26638075, 35271311, 36736316]; CSNK2A3 (BioGRID) [PMID 36736316].
CEP170 interacts with CSNK2B (IntAct/BioGRID) [PMID 27173435, 35271311]; CUL3 (BioGRID) [PMID 35563538]; CYB5R3 (IntAct/BioGRID) [PMID 30021884]; CYLD (BioGRID) [PMID 31067453]; DAPK3 (IntAct/BioGRID) [PMID 26186194, 28514442, 32707033]; DCAF7 (IntAct/BioGRID) [PMID 27173435]; DCD (IntAct) [PMID 35709258]; DCLK1 (IntAct/BioGRID) [PMID 26638075]; DCTN1 (IntAct/BioGRID) [PMID 26638075, 34079125]; DDA1 (IntAct) [PMID 35709258]; DDB1 (IntAct) [PMID 35709258]; DDRGK1 (BioGRID) [PMID 32807901]; DDX41 (IntAct) [PMID 35709258]; DET1 (IntAct) [PMID 35709258]; DHX9 (IntAct) [PMID 35709258]; DISC1 (IntAct/BioGRID) [PMID 17043677, 29961565, 31413325, 33961781]; DPF2 (BioGRID) [PMID 28533407]; DRG2 (IntAct/BioGRID) [PMID 26638075]; DSTYK (IntAct/BioGRID) [PMID 26186194, 28514442]; ECT2 (BioGRID) [PMID 31586073]; EFTUD2 (BioGRID) [PMID 28515276]; EGFR (BioGRID) [PMID 28065597]; EGLN3 (IntAct/BioGRID) [PMID 26972000]; EMILIN1 (IntAct/BioGRID) [PMID 28514442, 33961781]; ERVK3-1 (BioGRID) [PMID 26638075].
CEP170 interacts with ESR2 (BioGRID) [PMID 29509190]; EVI5 (DIP) [PMID 20386726]; FAAP20 (IntAct/BioGRID) [PMID 26638075]; FAM171A2 (IntAct) [PMID 35709258]; FAM83D (IntAct/BioGRID) [PMID 26638075]; FAM9C (BioGRID) [PMID 33961781]; FARP1 (IntAct/BioGRID) [PMID 32203420]; FBF1 (IntAct/BioGRID) [PMID 26638075]; FBXW7 (BioGRID) [PMID 33658012]; FLII (IntAct) [PMID 35709258]; FRAT2 (BioGRID) [PMID 33961781]; GLDC (BioGRID) [PMID 34244482]; GOPC (IntAct/BioGRID) [PMID 26638075]; GPX4 (IntAct/BioGRID) [PMID 26638075]; GRB2 (IntAct/BioGRID) [PMID 26638075]; GRWD1 (BioGRID) [PMID 29991511]; GTF2I (BioGRID) [PMID 35831314]; GTSE1 (IntAct/BioGRID) [PMID 26638075]; GYG1 (IntAct) [PMID 35709258]; GYS1 (IntAct) [PMID 35709258]; HAUS2 (BioGRID) [PMID 23443559]; HAUS3 (IntAct/BioGRID) [PMID 26638075]; HAUS6 (IntAct/BioGRID) [PMID 26638075]; HAUS8 (IntAct/BioGRID) [PMID 26638075]; HDLBP (BioGRID) [PMID 36244648].
CEP170 interacts with HECTD1 (BioGRID) [PMID 29511261]; HERC2 (IntAct/BioGRID) [PMID 22261722, 25476789, 29426014, 35709258]; HERC2P9 (BioGRID) [PMID 33961781]; HMMR (IntAct/BioGRID) [PMID 26638075]; HNRNPL (BioGRID) [PMID 28611215]; HNRNPLL (IntAct) [PMID 35709258]; HNRNPU (IntAct) [PMID 35709258]; HOOK3 (IntAct) [PMID 35709258]; HS1BP3 (IntAct/BioGRID) [PMID 26638075]; HSPA1A (IntAct/BioGRID) [PMID 26638075]; HSPA1B (BioGRID) [PMID 26638075]; HSPA7 (BioGRID) [PMID 26638075]; HSPA8 (IntAct/BioGRID) [PMID 29568061, 32687490]; HSPA9 (IntAct) [PMID 35709258]; IFI16 (BioGRID) [PMID 25693804]; IFT74 (IntAct/BioGRID) [PMID 26638075]; IGF2BP1 (IntAct) [PMID 35709258]; IGF2BP2 (IntAct) [PMID 35709258]; IGF2BP3 (IntAct) [PMID 35709258]; INA (IntAct) [PMID 35709258]; INAVA (IntAct/BioGRID) [PMID 28514442, 29420262, 33961781]; INPP5E (IntAct/BioGRID) [PMID 27173435]; INSYN1 (BioGRID) [PMID 33961781]; IRF2 (IntAct/BioGRID) [PMID 30833792]; ITFG1 (BioGRID) [PMID 25437307].
CEP170 interacts with KATNB1 (IntAct) [PMID 26929214]; KBTBD4 (BioGRID) [PMID 33417871]; KCTD10 (BioGRID) [PMID 30404837]; KCTD3 (IntAct) [PMID 35709258]; KIAA0753 (IntAct/DIP/BioGRID) [PMID 26297806, 26638075]; KIF14 (BioGRID) [PMID 31586073]; KIF1B (DIP) [PMID 20386726]; KIF1C (DIP) [PMID 20386726]; KIF20A (BioGRID) [PMID 31586073]; KIF23 (IntAct/DIP/BioGRID) [PMID 26297806, 31586073, 35709258]; KIF2A (IntAct/BioGRID) [PMID 26496610, 26638075, 35271311]; KIF2B (IntAct/BioGRID) [PMID 28514442, 33961781]; KIF2C (IntAct/BioGRID) [PMID 26496610, 26638075]; KIF3A (IntAct/BioGRID) [PMID 23386061, 27173435]; KIFAP3 (IntAct/BioGRID) [PMID 27173435]; KIFC3 (IntAct/BioGRID) [PMID 26186194, 26496610, 28514442]; KLHL9 (IntAct/BioGRID) [PMID 26638075]; KNSTRN (BioGRID) [PMID 26186194]; LASP1 (IntAct/BioGRID) [PMID 26638075]; LCA5 (IntAct/BioGRID) [PMID 26638075]; LIMD1 (IntAct/BioGRID) [PMID 26638075]; LRRFIP1 (IntAct) [PMID 35709258]; LRRK2 (IntAct) [PMID 31046837]; LUC7L3 (BioGRID) [PMID 35831314]; LUZP1 (IntAct/BioGRID) [PMID 26638075].
CEP170 interacts with MAP2K2 (BioGRID) [PMID 33961781]; MAP2K3 (BioGRID) [PMID 36736316]; MAP4 (BioGRID) [PMID 35271311]; MAP7D1 (IntAct/BioGRID) [PMID 26638075]; MAP7D3 (IntAct/BioGRID) [PMID 26638075]; MAPK6 (IntAct/BioGRID) [PMID 26972000, 29426014, 32707033]; MAPRE1 (IntAct/BioGRID) [PMID 26496610, 26638075, 34079125, 35271311]; MAPRE3 (BioGRID) [PMID 34079125]; MAPT (IntAct/BioGRID) [PMID 26269332, 35063084, 36634849]; MB21D2 (IntAct/BioGRID) [PMID 26638075]; MED4 (IntAct/BioGRID) [PMID 25281560]; MIS18A (IntAct/BioGRID) [PMID 26186194, 26638075, 28514442]; MRFAP1L1 (BioGRID) [PMID 33961781]; MTAP (IntAct/BioGRID) [PMID 26638075]; MTMR6 (IntAct/BioGRID) [PMID 26638075]; MTPN (IntAct/BioGRID) [PMID 26638075]; MYC (IntAct/BioGRID) [PMID 21150319, 35013218]; MYCN (BioGRID) [PMID 35013218]; MYH9 (DIP) [PMID 20386726]; MYO1C (DIP) [PMID 20386726]; NAA40 (BioGRID) [PMID 33916271]; NARS1 (IntAct/BioGRID) [PMID 26638075]; NCBP1 (IntAct) [PMID 35709258]; NCK1 (IntAct/BioGRID) [PMID 26638075]; NCK2 (IntAct/BioGRID) [PMID 26638075].
CEP170 interacts with NCL (BioGRID) [PMID 27049334]; NDEL1 (IntAct/BioGRID) [PMID 17043677, 31413325]; NDN (IntAct/BioGRID) [PMID 32529326]; NEBL (IntAct/BioGRID) [PMID 26638075]; NECAP2 (IntAct/BioGRID) [PMID 26638075]; NEDD1 (IntAct/BioGRID) [PMID 26638075]; NELL2 (BioGRID) [PMID 33961781]; NEURL4 (IntAct/BioGRID) [PMID 22261722, 29426014]; NHSL2 (IntAct/BioGRID) [PMID 26186194, 28514442]; NIN (IntAct/BioGRID) [PMID 26186194, 26638075, 28422092, 28514442]; NINL (IntAct/BioGRID) [PMID 26638075]; NME7 (IntAct/BioGRID) [PMID 26638075]; NPHP1 (IntAct/BioGRID) [PMID 26638075]; NTRK1 (BioGRID) [PMID 25921289]; NUP93 (DIP) [PMID 20386726]; OCRL (IntAct/BioGRID) [PMID 26638075]; ODAD3 (IntAct/BioGRID) [PMID 28514442, 33961781]; ODF2 (IntAct/BioGRID) [PMID 26638075, 28422092]; OFD1 (IntAct/BioGRID) [PMID 26638075]; OIP5 (IntAct/BioGRID) [PMID 26186194, 28514442, 33961781]; PABPC4 (IntAct) [PMID 35709258]; PABPN1 (IntAct) [PMID 35709258]; PAN2 (BioGRID) [PMID 23398456]; PARP1 (BioGRID) [PMID 35013556]; PCM1 (IntAct/DIP/BioGRID) [PMID 26297806, 26638075].
CEP170 interacts with PCNT (DIP) [PMID 26297806]; PCYT1A (IntAct/BioGRID) [PMID 26186194, 28514442]; PDE4DIP (IntAct/BioGRID) [PMID 26186194, 28514442]; PEA15 (IntAct/BioGRID) [PMID 26638075]; PGAM5 (IntAct) [PMID 35709258]; PHB1 (BioGRID) [PMID 27025967]; PHIP (BioGRID) [PMID 31753913]; PHLDB2 (DIP) [PMID 20386726]; PHLPP1 (BioGRID) [PMID 33397691]; PIK3AP1 (IntAct) [PMID 35709258]; PIP (IntAct) [PMID 35709258]; PKD2 (IntAct/BioGRID) [PMID 26186194, 28514442]; PML (BioGRID) [PMID 34795231]; PNMA2 (BioGRID) [PMID 33961781]; PNN (IntAct) [PMID 35709258]; PPP1CA (IntAct/BioGRID) [PMID 22321011]; PPP1R21 (IntAct/BioGRID) [PMID 26638075]; PPP2R2A (IntAct) [PMID 35709258]; PPP2R3A (IntAct/BioGRID) [PMID 28514442, 33961781]; PRDX2 (IntAct) [PMID 35709258]; PRKAR2B (IntAct/BioGRID) [PMID 26496610]; PRKN (BioGRID) [PMID 35987950]; PRMT1 (BioGRID) [PMID 34728620]; PRP4K (IntAct) [PMID 35709258]; PRPF38B (IntAct) [PMID 35709258].
CEP170 interacts with PSPC1 (BioGRID) [PMID 26186194]; PTEN (BioGRID) [PMID 31685992]; RAB10 (IntAct) [PMID 35709258]; RAB3IP (IntAct/BioGRID) [PMID 27173435]; RACGAP1 (IntAct) [PMID 35709258]; RAF1 (BioGRID) [PMID 36244648]; RALY (IntAct) [PMID 35709258]; RANBP2 (DIP) [PMID 20386726]; RANGAP1 (DIP) [PMID 20386726]; RB1CC1 (BioGRID) [PMID 34226595]; RBM15 (IntAct) [PMID 35709258]; RBM8A (IntAct) [PMID 35709258]; RET (BioGRID) [PMID 26638075]; RFWD3 (IntAct/BioGRID) [PMID 26186194, 28514442]; RNF31 (BioGRID) [PMID 27545878]; RPA1 (IntAct) [PMID 35709258]; RPA2 (IntAct) [PMID 35709258]; RPGRIP1L (IntAct/BioGRID) [PMID 26638075]; RPL4 (IntAct) [PMID 35709258]; RPLP2 (IntAct) [PMID 35709258]; RRM2 (IntAct/BioGRID) [PMID 26638075]; RUFY2 (IntAct/BioGRID) [PMID 26186194, 28514442]; S100A4 (BioGRID) [PMID 33961781]; SAP18 (IntAct) [PMID 35709258]; SASS6 (IntAct/BioGRID) [PMID 26638075].
CEP170 interacts with SCLT1 (IntAct/BioGRID) [PMID 26638075]; SCRIB (IntAct) [PMID 35709258]; SDCBP (IntAct/BioGRID) [PMID 26638075]; SETD7 (IntAct/BioGRID) [PMID 26638075]; SFN (IntAct/BioGRID) [PMID 36931259]; SGO2 (IntAct) [PMID 35709258]; SHC1 (IntAct/BioGRID) [PMID 26638075]; SHCBP1 (IntAct) [PMID 35709258]; SHKBP1 (IntAct) [PMID 35709258]; SIRT6 (BioGRID) [PMID 34244565]; SIRT7 (BioGRID) [PMID 22586326]; SKA1 (IntAct/BioGRID) [PMID 26638075]; SKA3 (IntAct/BioGRID) [PMID 26638075]; SLAIN2 (IntAct/BioGRID) [PMID 26638075]; SMAP2 (IntAct/BioGRID) [PMID 26638075]; SMARCE1 (IntAct) [PMID 30886144]; SMC3 (IntAct/BioGRID) [PMID 26496610]; SNAI1 (BioGRID) [PMID 29331416]; SNAPIN (IntAct/BioGRID) [PMID 23414517, 26186194, 28514442]; SNRNP70 (BioGRID) [PMID 29802200]; SNRPB2 (IntAct) [PMID 35709258]; SNX17 (IntAct/BioGRID) [PMID 26638075]; SON (IntAct) [PMID 35709258]; SOX2 (BioGRID) [PMID 34732716]; SPAG5 (IntAct/DIP/BioGRID) [PMID 26186194, 26297806, 26638075, 28514442].
CEP170 interacts with SQSTM1 (BioGRID) [PMID 30581152, 33545068]; SRPK2 (BioGRID) [PMID 26167880]; SRRM1 (IntAct) [PMID 35709258]; SRRM2 (IntAct) [PMID 35709258]; SRSF1 (IntAct) [PMID 35709258]; SRSF3 (IntAct) [PMID 35709258]; SRSF6 (IntAct) [PMID 35709258]; SSBP1 (IntAct) [PMID 35709258]; STAU1 (BioGRID) [PMID 36232890]; STK17A (BioGRID) [PMID 36736316]; STK17B (BioGRID) [PMID 36736316]; STK40 (IntAct) [PMID 35709258]; STX8 (IntAct/BioGRID) [PMID 26186194, 28514442]; SUGT1 (IntAct/BioGRID) [PMID 26638075]; SURF6 (BioGRID) [PMID 33961781]; SYNE1 (BioGRID) [PMID 26186194, 28514442]; SYNE2 (IntAct/BioGRID) [PMID 26186194, 28514442]; TCHP (IntAct/BioGRID) [PMID 26638075]; TEKT2 (IntAct/BioGRID) [PMID 26186194, 27173435, 28514442, 33961781]; TFPT (BioGRID) [PMID 33961781]; THRAP3 (IntAct) [PMID 35709258]; TIPARP (BioGRID) [PMID 35439318]; TMSB10 (IntAct/BioGRID) [PMID 26638075]; TNKS (IntAct/BioGRID) [PMID 26186194, 28514442]; TNKS2 (IntAct) [PMID 22153077].
CEP170 interacts with TRA2A (IntAct) [PMID 35709258]; TRA2B (IntAct) [PMID 35709258]; TRIM10 (BioGRID) [PMID 33961781]; TRIM21 (IntAct) [PMID 35709258]; TRIM37 (BioGRID) [PMID 32908313]; TRIM66 (BioGRID) [PMID 31753913]; TRIM67 (BioGRID) [PMID 36215168]; TRIP6 (IntAct/BioGRID) [PMID 26638075]; TSPOAP1 (IntAct) [PMID 35709258]; TTK (IntAct/BioGRID) [PMID 26638075]; TUBA1A (IntAct) [PMID 27291054]; TUBB3 (IntAct) [PMID 27291054]; TUBB4B (BioGRID) [PMID 35271311]; TUBG1 (DIP) [PMID 26297806]; TUBGCP3 (BioGRID) [PMID 23443559]; TXN (IntAct) [PMID 34237247]; TXNDC9 (IntAct/BioGRID) [PMID 26638075]; UBE2E1 (IntAct) [PMID 35709258]; UBE3A (IntAct/BioGRID) [PMID 29426014]; UBQLN2 (BioGRID) [PMID 30442662]; UFL1 (BioGRID) [PMID 32807901]; UNC45A (IntAct/BioGRID) [PMID 26638075]; UPF1 (IntAct/BioGRID) [PMID 26638075]; USP9X (BioGRID) [PMID 30584065]; VAMP8 (IntAct/BioGRID) [PMID 26186194, 28514442].
CEP170 interacts with VAV2 (IntAct/BioGRID) [PMID 18654987]; VIRMA (BioGRID) [PMID 29507755]; VPS53 (IntAct/BioGRID) [PMID 28514442]; VTI1B (IntAct/BioGRID) [PMID 26186194, 28514442]; WDR62 (IntAct/DIP/BioGRID) [PMID 26297806, 26496610, 26638075, 27173435]; WRAP73 (IntAct/BioGRID) [PMID 26638075]; WTAP (IntAct) [PMID 35709258]; XAB2 (IntAct) [PMID 35709258]; XIAP (IntAct/BioGRID) [PMID 26638075]; XPO1 (BioGRID) [PMID 26673895]; YBX3 (IntAct) [PMID 35709258]; YWHAB (IntAct/BioGRID) [PMID 24255178, 35271311, 36931259]; YWHAE (IntAct/BioGRID) [PMID 27173435, 35271311, 36931259]; YWHAG (IntAct/BioGRID/HPRD) [PMID 15324660, 28514442, 33961781, 35271311, 36931259]; YWHAH (IntAct/BioGRID) [PMID 26638075, 28514442, 33961781, 35709258, 36931259]; YWHAQ (IntAct/BioGRID) [PMID 15161933, 23444366, 35709258, 36931259]; YWHAZ (IntAct/BioGRID) [PMID 15161933, 35271311, 36931259]; ZC2HC1A (IntAct/BioGRID) [PMID 26638075]; ZNF318 (IntAct) [PMID 35709258]; ZRANB1 (BioGRID) [PMID 35944360].